# PD226337

Organism: Homo sapiens
Source: Probes & Drugs

Targets (4):
- NPY2R (neuropeptide Y receptor Y2): cellular pActivity 5.19
- MAPT (microtubule associated protein tau): biochemical pActivity 7.6
- NPY1R (neuropeptide Y receptor Y1): biochemical pActivity 5.08
- RORC (RAR related orphan receptor C): biochemical pActivity 4.7
